# store-operated calcium channel activity (GO:0015279)

Organism: Mus musculus
Source: miEAA, GO Annotations indirect mature

microRNAs (30):
mmu-let-7b-5p, mmu-miR-139-5p, mmu-miR-1896, mmu-miR-19b-3p, mmu-miR-26a-5p, mmu-miR-301b-3p, mmu-miR-3078-5p, mmu-miR-3082-5p, mmu-miR-329-3p, mmu-miR-344d-3p, mmu-miR-344e-3p, mmu-miR-362-3p, mmu-miR-410-3p, mmu-miR-451a, mmu-miR-466d-5p, mmu-miR-466f-3p, mmu-miR-466i-5p, mmu-miR-466k, mmu-miR-466l-5p, mmu-miR-466n-5p, mmu-miR-466q, mmu-miR-467f, mmu-miR-5135, mmu-miR-542-5p, mmu-miR-669a-5p,
mmu-miR-669c-3p, mmu-miR-669f-5p, mmu-miR-669l-5p, mmu-miR-669p-5p, mmu-miR-742-3p
